lipid modification (GO:0030258)
Danio rerio, FishEnrichr library GO Biological Process 2018

Set type: genes annotated to a Gene Ontology biological process

Genes (17):
- ephx2 (epoxide hydrolase 2, cytoplasmic)
- LOC794598
- plpp1a (phospholipid phosphatase 1a)
- plpp2a (phospholipid phosphatase 2a)
- plpp2b (phospholipid phosphatase 2b)
- plpp3 (phospholipid phosphatase 3)
- plpp4 (phospholipid phosphatase 4)
- plpp5 (phospholipid phosphatase 5)
- plppr1 (phospholipid phosphatase related 1)
- plppr2a (phospholipid phosphatase related 2a)
- plppr2b (phospholipid phosphatase related 2b)
- plppr3a (phospholipid phosphatase related 3a)
- plppr3b (phospholipid phosphatase related 3b)
- plppr4a (phospholipid phosphatase related 4a)
- plppr5a (phospholipid phosphatase related 5a)
- plppr5b (phospholipid phosphatase related 5b)
- ppap2d (phosphatidic acid phosphatase type 2D)
